# UCP2

Organism: Homo sapiens
Source: Enrichr library BioPlex 2017
Set type: proteins that physically interact with the named protein or belong to its complex
Resource: http://bioplex.hms.harvard.edu/

Genes (12):
- AMY1C (amylase alpha 1C)
- CRNN (cornulin)
- CST2 (cystatin SA)
- CST4 (cystatin S)
- FLG (filaggrin)
- IGHA2 (immunoglobulin heavy constant alpha 2 (A2m marker))
- MUC7 (mucin 7, secreted)
- NCCRP1 (NCCRP1, F-box associated domain containing)
- PIGR (polymeric immunoglobulin receptor)
- SERPINB3 (serpin family B member 3)
- SERPINB4 (serpin family B member 4)
- ZG16B (zymogen granule protein 16B)
